Organism: Macaca mulatta
Source: Gene Ontology annotations
Aspect: biological process
Evidence codes: IBA biological aspect of ancestor; IEA electronic annotation

Genes annotated directly (4):
- MFSD12 (major facilitator superfamily domain containing 12): involved in, IEA
- MFSD2A (MFSD2 lysolipid transporter A, lysophospholipid): involved in, IEA
- MFSD2B (MFSD2 lysolipid transporter B, sphingolipid): involved in, IEA
- SLC50A1 (solute carrier family 50 member 1): involved in, IBA

Further genes annotated to more specific terms (39):
AQP10 AQP11 AQP2 AQP3 AQP7 AQP9 DHRS7C FDFT1 HNF1A LOC715795 MIF SLC23A1 SLC23A2 SLC26A7 SLC27A1 SLC27A4 SLC2A1 SLC2A10 SLC2A11 SLC2A12 SLC2A2 SLC2A3 SLC2A4 SLC2A5 SLC2A7
SLC2A8 SLC2A9 SLC45A1 SLC45A2 SLC45A3 SLC45A4 SLC5A1 SLC5A10 SLC5A2 SLC5A3 SLC5A4 SLC5A9 TMEM144 ZDHHC7

GO term: carbohydrate transport
The directed movement of carbohydrate into, out of or within a cell, or between cells, by means of some agent such as a transporter or pore. Carbohydrates are a group of organic compounds based of the general formula Cx(H2O)y.
Identifier: GO:0008643
Parent terms: is a transport
Child terms with annotated genes: oligosaccharide transport (4); carbohydrate transmembrane transport (37)
